# U2 snrnp auxiliary factor (U2AF)

Organism: Drosophila melanogaster
Source: FlyBase gene groups

Members (2):
- U2af50 (U2 small nuclear riboprotein auxiliary factor 50)
- U2af38 (U2 small nuclear riboprotein auxiliary factor 38)

Identifier: FBgg0000538
Parent terms: subgroup of Spliceosomal complexes (SPL-C)
